Organism: Homo sapiens
Source: Harmonizome dataset TargetScan Predicted Conserved microRNA Targets
Set type: microRNA
Association: target gene-microRNA associations predicted using conserved miRNA seed sequences
Measurement: association by computational motif search

Genes (342):
DCTN5 RSBN1L CCDC32 CCNI ZNF24 PLA2G4E PRDX6 SNX27 GAD1 SYN2 TRIT1 ARL17A AP4E1 FOXM1 CDK17 AAMP LMTK2 ZMYM3 NMUR2 REPS2 DNAJB6 DMC1 ENAH DHDDS GAL3ST4
PTGFRN XPR1 DTX3 PHF2 ADAMTS6 NCEH1 FRMD4A CREBL2 MSI1 RLIM ACER3 SIPA1L2 PLEKHH2 COXFA4L2 UBQLN1 TXNRD3 ENC1 WNT1 POLE4 SEMA6C N4BP2L2 HTR1F XPO1 PRDM1 FAM3A
BACH2 ZDHHC9 TRPC4AP FAM117B TRAF7 RETREG1 ISL2 UNC5B ZNF554 ADAT1 TVP23C TBL1XR1 TET1 CCNF ZNF793 UHMK1 PLK3 CLCN5 GJB4 RBM27 ITIH4 SLC2A12 GUCD1 STRN IL1R1
SGSM2 NAIF1 GPT2 RALA TGIF2 HK1 ZNF654 FIZ1 LDB3 FBXO22 CDKN1B CELA1 LUC7L MATN3 PKNOX1 CLCN2 FZD2 LYRM1 C6orf132 CREB3L2 ZNRF3 APBA1 ARHGAP44 CCDC184 ZNF286A
RER1 PHLPP2 LRRC15 MIA3 ATAD2B WTAP ATG4A PRIMA1 GPRIN1 VWA3A ADD3 SLC41A1 TCERG1 NEFM PTPRD NCOA1 ZCCHC14 OTUB1 CALCR LBR RNF2 SKIDA1 ARID5B AGPAT3 FST
CYP2U1 FYB2 MIX23 EML4 ASPNAT NLK SCML1 ARK2C ELL DNAJB12 AHDC1 NFXL1 ANK3 REEP2 PRKCH E2F3 DLL1 CLCN3 CEP120 TENT5A PGGT1B IPMK RNF138 TSC22D3 SP2
PHF20 RAB8B FAM78B TYW5 BAGE3 TOP1 LHFPL2 BAGE2 PEDS1 RBBP4 ARID2 AGPS FAM168B EYA4 DCUN1D5 LOC100505478 LMBR1L FRS2 HNF1B CRTAP DLGAP4 SEPTIN3 RAP1B FAM107B TP53INP1
ABRAXAS2 SEMA5A GABRA4 RUBCN GABPA FZD5 SRL REEP1 NPAT NET1 TRIM66 UBALD1 TXNDC12 SCML2 FBXW4 SEMA6A TENT5C RAP1A TNFRSF19 DENND10 AARS2 MNT RANBP10 GBA2 EML6
TMEM161B FGF11 ZNF217 APPL2 VSTM4 SNTB1 KCTD21 BCL2L11 TNKS STC2 SYS1 PTPRF MBD6 PPM1D U2SURP NRP2 CACHD1 CITED4 GALNT10 IFFO2 SEMA4G SMG6 PML ZFYVE1 EBF3
RAB4B CD28 BBC3 SBNO1 TSHZ2 NAV2 TMF1 C11orf86 TCF7 ITGA3 CMTM4 TSPAN14 ZNF697 NDST1 ZNF710 LSAMP ZNF395 NIPSNAP1 SOCS6 CHD5 MBNL3 LIMD2 DLC1 NEMP2 NSD2
PGM3 MIDN TSC1 PKDCC UBFD1 DUSP16 PLEKHA8 PCDH17 SPTBN4 CELF5 TBC1D22B ASB4 MAGI1 MEF2A STX6 VCPIP1 DAGLA ZNF740 NFAT5 PCBP2 ESRRG AAK1 MRTFB MAPK7 CLSPN
MTX3 SLC7A6 CHMP7 IPO9 TCEANC2 EIF5 CSNK1G1 ZNF592 SZRD1 NCALD USP2 PRRC2B MXI1 TMEM121B SLC16A2 GK5 USF3 GPR173 PSKH1 AMOTL2 CELF2 MOCS1 SSR1 MMP14 KLHL24
CAMK2D MEX3A TBC1D30 TMTC1 GIT1 FUT9 TAOK1 PHC1 PIGK TLL1 KLHL3 POPDC1 ARHGAP19 KPNA4 GFPT1 TEAD1 BMPR2 PURB STX3 MLEC ARHGAP26 CRY2 SELENON CXADR SOCS4
PMEPA1 LOX DAAM2 SHISA9 HIC2 RIMS4 IGF2BP1 MCTP2 PLAG1 NFIX CBX5 IGFBP5 BCL2L2 SH3PXD2A UTP25 MTHFR ANKRD52

Gene set: hsa-miR-4284
Link: http://www.targetscan.org/cgi-bin/targetscan/vert_70/targetscan.cgi?mirg=hsa-miR-4284
